microRNA set: Multiple myeloma
Species: Homo sapiens
Database: miEAA, MNDR precursor

microRNAs (505):
hsa-let-7a-1, hsa-let-7a-2, hsa-let-7a-3, hsa-let-7b, hsa-let-7d, hsa-let-7e, hsa-let-7f-2, hsa-let-7i, hsa-mir-1-1, hsa-mir-1-2, hsa-mir-100, hsa-mir-101-1, hsa-mir-101-2, hsa-mir-103a-1, hsa-mir-103a-2, hsa-mir-103b-1, hsa-mir-103b-2, hsa-mir-105-1, hsa-mir-105-2, hsa-mir-106a, hsa-mir-106b, hsa-mir-107, hsa-mir-10a, hsa-mir-10b, hsa-mir-1179,
hsa-mir-1180, hsa-mir-1181, hsa-mir-1183, hsa-mir-1202, hsa-mir-1207, hsa-mir-122, hsa-mir-1224, hsa-mir-1227, hsa-mir-1228, hsa-mir-1229, hsa-mir-1231, hsa-mir-1233-1, hsa-mir-1233-2, hsa-mir-1234, hsa-mir-1236, hsa-mir-124-2, hsa-mir-124-3, hsa-mir-1245a, hsa-mir-1245b, hsa-mir-1247, hsa-mir-1249, hsa-mir-1256, hsa-mir-1258, hsa-mir-125a, hsa-mir-125b-1,
hsa-mir-125b-2, hsa-mir-126, hsa-mir-1260a, hsa-mir-1266, hsa-mir-127, hsa-mir-1271, hsa-mir-1273c, hsa-mir-1275, hsa-mir-128-1, hsa-mir-128-2, hsa-mir-1285-1, hsa-mir-1285-2, hsa-mir-1286, hsa-mir-1287, hsa-mir-129-1, hsa-mir-129-2, hsa-mir-1290, hsa-mir-1293, hsa-mir-1296, hsa-mir-1297, hsa-mir-1299, hsa-mir-1301, hsa-mir-1302-1, hsa-mir-1302-2, hsa-mir-1302-3,
hsa-mir-1302-4, hsa-mir-1302-5, hsa-mir-1302-6, hsa-mir-1302-7, hsa-mir-1302-8, hsa-mir-1303, hsa-mir-1305, hsa-mir-130a, hsa-mir-130b, hsa-mir-132, hsa-mir-1322, hsa-mir-1323, hsa-mir-133a-1, hsa-mir-133a-2, hsa-mir-133b, hsa-mir-134, hsa-mir-135a-1, hsa-mir-135a-2, hsa-mir-135b, hsa-mir-136, hsa-mir-137, hsa-mir-138-1, hsa-mir-138-2, hsa-mir-139, hsa-mir-140,
hsa-mir-141, hsa-mir-143, hsa-mir-144, hsa-mir-145, hsa-mir-1469, hsa-mir-146a, hsa-mir-146b, hsa-mir-1471, hsa-mir-147a, hsa-mir-147b, hsa-mir-148a, hsa-mir-148b, hsa-mir-149, hsa-mir-150, hsa-mir-151a, hsa-mir-151b, hsa-mir-152, hsa-mir-153-1, hsa-mir-153-2, hsa-mir-154, hsa-mir-155, hsa-mir-15a, hsa-mir-15b, hsa-mir-16-1, hsa-mir-16-2,
hsa-mir-17, hsa-mir-181a-1, hsa-mir-181a-2, hsa-mir-181b-1, hsa-mir-181b-2, hsa-mir-181c, hsa-mir-181d, hsa-mir-182, hsa-mir-1827, hsa-mir-183, hsa-mir-184, hsa-mir-185, hsa-mir-186, hsa-mir-187, hsa-mir-188, hsa-mir-18a, hsa-mir-18b, hsa-mir-1909, hsa-mir-190b, hsa-mir-191, hsa-mir-1915, hsa-mir-192, hsa-mir-193a, hsa-mir-193b, hsa-mir-194-1,
hsa-mir-194-2, hsa-mir-195, hsa-mir-196a-1, hsa-mir-196a-2, hsa-mir-196b, hsa-mir-197, hsa-mir-198, hsa-mir-199a-1, hsa-mir-199a-2, hsa-mir-199b, hsa-mir-19a, hsa-mir-19b-1, hsa-mir-19b-2, hsa-mir-200a, hsa-mir-200b, hsa-mir-200c, hsa-mir-202, hsa-mir-203a, hsa-mir-204, hsa-mir-205, hsa-mir-206, hsa-mir-208a, hsa-mir-208b, hsa-mir-20a, hsa-mir-20b,
hsa-mir-21, hsa-mir-210, hsa-mir-211, hsa-mir-2110, hsa-mir-212, hsa-mir-214, hsa-mir-215, hsa-mir-216a, hsa-mir-216b, hsa-mir-217, hsa-mir-218-1, hsa-mir-218-2, hsa-mir-22, hsa-mir-221, hsa-mir-222, hsa-mir-223, hsa-mir-224, hsa-mir-2355, hsa-mir-23a, hsa-mir-23b, hsa-mir-24-1, hsa-mir-24-2, hsa-mir-25, hsa-mir-26a-1, hsa-mir-26a-2,
hsa-mir-26b, hsa-mir-27a, hsa-mir-27b, hsa-mir-28, hsa-mir-2861, hsa-mir-296, hsa-mir-297, hsa-mir-298, hsa-mir-299, hsa-mir-29b-1, hsa-mir-29b-2, hsa-mir-300, hsa-mir-301a, hsa-mir-301b, hsa-mir-302a, hsa-mir-302b, hsa-mir-302c, hsa-mir-302d, hsa-mir-302e, hsa-mir-302f, hsa-mir-30a, hsa-mir-30b, hsa-mir-30c-1, hsa-mir-30c-2, hsa-mir-30d,
hsa-mir-30e, hsa-mir-31, hsa-mir-3130-1, hsa-mir-3130-2, hsa-mir-3148, hsa-mir-3151, hsa-mir-3163, hsa-mir-3179-1, hsa-mir-3179-2, hsa-mir-3179-3, hsa-mir-3186, hsa-mir-3196, hsa-mir-32, hsa-mir-320b-1, hsa-mir-320b-2, hsa-mir-320c-1, hsa-mir-320c-2, hsa-mir-320d-1, hsa-mir-320d-2, hsa-mir-320e, hsa-mir-323b, hsa-mir-324, hsa-mir-328, hsa-mir-329-1, hsa-mir-329-2,
hsa-mir-331, hsa-mir-335, hsa-mir-337, hsa-mir-338, hsa-mir-339, hsa-mir-33a, hsa-mir-33b, hsa-mir-340, hsa-mir-342, hsa-mir-345, hsa-mir-346, hsa-mir-34a, hsa-mir-34b, hsa-mir-361, hsa-mir-362, hsa-mir-363, hsa-mir-365a, hsa-mir-365b, hsa-mir-367, hsa-mir-369, hsa-mir-370, hsa-mir-371a, hsa-mir-372, hsa-mir-373, hsa-mir-374a,
hsa-mir-374b, hsa-mir-375, hsa-mir-376a-1, hsa-mir-376a-2, hsa-mir-376b, hsa-mir-376c, hsa-mir-377, hsa-mir-378a, hsa-mir-378b, hsa-mir-378c, hsa-mir-378d-1, hsa-mir-378d-2, hsa-mir-378e, hsa-mir-378f, hsa-mir-378g, hsa-mir-378h, hsa-mir-378i, hsa-mir-379, hsa-mir-381, hsa-mir-382, hsa-mir-383, hsa-mir-384, hsa-mir-3940, hsa-mir-409, hsa-mir-410,
hsa-mir-411, hsa-mir-422a, hsa-mir-423, hsa-mir-424, hsa-mir-425, hsa-mir-4257, hsa-mir-429, hsa-mir-4306, hsa-mir-431, hsa-mir-432, hsa-mir-433, hsa-mir-449a, hsa-mir-449b, hsa-mir-449c, hsa-mir-450a-1, hsa-mir-450a-2, hsa-mir-450b, hsa-mir-451a, hsa-mir-451b, hsa-mir-452, hsa-mir-454, hsa-mir-455, hsa-mir-483, hsa-mir-485, hsa-mir-487a,
hsa-mir-487b, hsa-mir-488, hsa-mir-489, hsa-mir-490, hsa-mir-491, hsa-mir-493, hsa-mir-494, hsa-mir-495, hsa-mir-497, hsa-mir-498, hsa-mir-499a, hsa-mir-499b, hsa-mir-500a, hsa-mir-500b, hsa-mir-501, hsa-mir-502, hsa-mir-503, hsa-mir-504, hsa-mir-505, hsa-mir-506, hsa-mir-507, hsa-mir-508, hsa-mir-509-1, hsa-mir-509-2, hsa-mir-509-3,
hsa-mir-510, hsa-mir-511, hsa-mir-512-1, hsa-mir-512-2, hsa-mir-513a-1, hsa-mir-513a-2, hsa-mir-513b, hsa-mir-513c, hsa-mir-514a-1, hsa-mir-514a-2, hsa-mir-514a-3, hsa-mir-515-1, hsa-mir-515-2, hsa-mir-516a-1, hsa-mir-516a-2, hsa-mir-516b-1, hsa-mir-516b-2, hsa-mir-517a, hsa-mir-517c, hsa-mir-518a-1, hsa-mir-518a-2, hsa-mir-518b, hsa-mir-518c, hsa-mir-518e, hsa-mir-518f,
hsa-mir-519a-1, hsa-mir-519a-2, hsa-mir-519b, hsa-mir-519c, hsa-mir-519d, hsa-mir-519e, hsa-mir-520a, hsa-mir-520b, hsa-mir-520c, hsa-mir-520d, hsa-mir-520e, hsa-mir-520f, hsa-mir-520g, hsa-mir-521-1, hsa-mir-521-2, hsa-mir-522, hsa-mir-523, hsa-mir-524, hsa-mir-525, hsa-mir-526a-1, hsa-mir-526a-2, hsa-mir-526b, hsa-mir-527, hsa-mir-532, hsa-mir-539,
hsa-mir-542, hsa-mir-544b, hsa-mir-545, hsa-mir-548a-1, hsa-mir-548a-2, hsa-mir-548a-3, hsa-mir-548b, hsa-mir-548c, hsa-mir-548d-1, hsa-mir-548d-2, hsa-mir-550a-1, hsa-mir-550a-2, hsa-mir-550a-3, hsa-mir-550b-1, hsa-mir-550b-2, hsa-mir-551a, hsa-mir-552, hsa-mir-561, hsa-mir-564, hsa-mir-567, hsa-mir-569, hsa-mir-570, hsa-mir-571, hsa-mir-574, hsa-mir-575,
hsa-mir-577, hsa-mir-582, hsa-mir-583, hsa-mir-584, hsa-mir-589, hsa-mir-590, hsa-mir-591, hsa-mir-592, hsa-mir-593, hsa-mir-596, hsa-mir-598, hsa-mir-599, hsa-mir-602, hsa-mir-605, hsa-mir-611, hsa-mir-612, hsa-mir-615, hsa-mir-616, hsa-mir-617, hsa-mir-619, hsa-mir-621, hsa-mir-624, hsa-mir-625, hsa-mir-627, hsa-mir-628,
hsa-mir-629, hsa-mir-630, hsa-mir-632, hsa-mir-633, hsa-mir-635, hsa-mir-636, hsa-mir-637, hsa-mir-640, hsa-mir-641, hsa-mir-642a, hsa-mir-642b, hsa-mir-646, hsa-mir-648, hsa-mir-652, hsa-mir-654, hsa-mir-655, hsa-mir-659, hsa-mir-660, hsa-mir-663b, hsa-mir-668, hsa-mir-671, hsa-mir-675, hsa-mir-7-1, hsa-mir-7-2, hsa-mir-7-3,
hsa-mir-708, hsa-mir-711, hsa-mir-744, hsa-mir-758, hsa-mir-760, hsa-mir-766, hsa-mir-767, hsa-mir-769, hsa-mir-873, hsa-mir-874, hsa-mir-885, hsa-mir-9-2, hsa-mir-9-3, hsa-mir-922, hsa-mir-92a-1, hsa-mir-92a-2, hsa-mir-92b, hsa-mir-93, hsa-mir-933, hsa-mir-935, hsa-mir-938, hsa-mir-941-1, hsa-mir-941-3, hsa-mir-941-4, hsa-mir-942,
hsa-mir-944, hsa-mir-95, hsa-mir-98, hsa-mir-99a, hsa-mir-99b
